Organism: Mus musculus
Source: Enrichr library Allen Brain Atlas
Set type: genes expressed above or below the brain average in a brain structure
Resource: http://www.brain-map.org/

Up-regulated or higher (383):
Aasdh Dcc Abi1 Acap2 Actr3 Adcy9 Aff3 Aff4 Ak4 Akap13 Alox12b Anxa11 Arf3 Arhgap12 Arhgap39 Arhgef25 Arhgef26 Arid1b Arl15 Armc1 Arpc1a Arpc5 Asphd2 Atp6v0a1 Auts2
Bcl11a Bcl11b Bms1 Borcs5 Braf Brd9 Btbd3 Btbd9 C18ORF8 C1ORF27 C21ORF91 Ca12 Cacng8 Cadm2 Camta2 Casp6 Cbl Cblb Cbr4 Ccbe1 Ccdc85a CCL13 Ccng2 Cdc25b Cdc42se2
Cdh9 Cebpa Celf5 Cfp Cga Chit1 Chrd Clock Clptm1l Clvs2 Cnih2 Cnih3 Cnksr2 Cog4 Coq8a Cotl1 Cpne8 Cpox Cpt1c Crim1 Crlf1 Crmp1 Crtc1 Cstf2t Cttn
CXORF56 Cyp7b1 Cys1 Dab1 Dars1 Dcakd DEFB116 Dennd2b Dgkg Dhx33 Dlg3 Dnaja4 Dnajb11 Dnajc16 Dnase1l2 Doc2b Dock10 Dock4 Dscaml1 Dsp Dtwd1 Dusp4 Dyrk2 Dzip3 Eapp
Efna3 Ehd3 Eif4e3 Elp2 Eml3 Entrep2 Epha4 Epha6 Epha7 Epn2 Ern2 Exoc6b Fam162a Fat4 Fbn2 Fbxo34 Fbxo41 Fbxw11 Fer Fgfr1op2 Fibcd1 Flad1 Foxg1 Foxk1 Foxn2
Foxred2 Fyn Gabra2 Gabra5 Gabrb3 Gabrr2 Galnt17 Glis3 Glt8d2 Gmppb Gnaq Gng10 Gnptab Gpc4 Gpd2 Gpkow Gpn1 Gpr161 Gpt2 Grin2a Grpel2 Gse1 Gtf2h5 Gtf3c2 Htatsf1
Htr1a Htr3a Htr4 Hunk Ifngr2 Il12a Il1r1 Il1rap Ipo11 Ippk Iqgap2 Islr2 Itch Itga7 Katna1 Kbtbd2 Kbtbd7 Elk1 Kcnj6 Kctd12 Kctd13 Kctd4 Kctd6 Kdm4c KIAA0247
KIAA1244 KIAA2022 Kif1c Klk8 Kpna3 Kpna4 Ksr1 Laptm5 Lats2 Lct Lix1 Lmo1 Lpl Lrch2 Lrfn2 Lrrn3 Lrrtm4 Lyst Man1a Map3k2 Mapk7 Marchf9 Mas1 Matn2 Mcm6
Med24 Mfap3 Mgat4a Mindy3 Mmd2 Mmgt1 Mrpl41 Mrtfa Msl2 Mtmr1 Mylip Nadk Nars2 Ncor1 Ndst3 Neurod6 Nfkbiz Nfyb Ngf Nhsl1 Nmt1 Npy2r Nr3c2 Nr4a3 Nrp1
Nsd3 Nsun7 Numbl Nup93 Olfml2b Opn1sw Orai2 Orc6 Ostm1 Otub2 Palmd Pals2 Parp1 Pcdh20 Pcgf6 Pdcd5 Pfas Pfn1 Phip Pip5k1a Pip5k1b Pkp2 Plekha2 Plekhg5 Plxna1
Pole4 Ppfia2 Ppp4r4 Prkag2 Psma1 Psmc3 Ptov1 Ptprg Ptpru Pygo1 Qtrt1 Rab5c Rab8b Ralgps2 Ramp1 Rasl10a Raver2 Rb1 Rbm11 Rbm22 Rbm6 Rchy1 Rfx3 Rgs14 Rmi1
Rnf114 Rnf128 Rnf182 Rnf19a Rnft1 Rps6kl1 Rpusd3 Rras2 Runx2 Scn3b Sec61a1 Sema3e Sema6c Septin9 SERPINA3 Sertad4 Sf3b1 Sfswap Sh3bp5 Sh3gl1 Sh3rf1 Shisa6 Sinhcaf Sipa1l3 Siral2
Slc14a2 Slc1a1 Slc26a4 Slc35f5 Slc36a2 Slc39a6 Slc44a5 Slc46a1 Slc4a7 Slc50a1 Slc9a2 Slit3 Smad4 Smoc2 Snrnp40 Sorbs1 Sowaha Spink8 Srsf6 Sstr4 St6galnac5 St7 Stk26 Stk4 Stx6
Tab2 Tada1 Tbc1d1 Tdo2 Tff1 Tgfb2 Thap11 Thbs3 Thbs4 Thpo Thsd4 Thyn1 Tle1 Tmem150c Tmem167b Tmem200a Tmem8b Tnfaip8l3 Tnfrsf25 Tnrc6c Tomm34 Topors Tor1a Traip Triap1
Trpc4 Trpc5 Trpm3 Ttc13 Tut7 Ube2e2 Ube2g2 Ubxn4 Ulk4 Upf1 Usp25 Ust Vps13c Vwa3b Washc3 Wfs1 Zbtb11 Zbtb16 Zbtb20 Zdhhc2 Zdhhc23 Zdhhc7 Zeb2 Zer1 Zfc3h1
Zfp182 Zfp277 Zfpm2 Zhx1 Zhx3 ZNF189 ZNF286A Zranb3

Down-regulated or lower (412):
6430548M08Rik, Aanat, Abca2, Abcc12, Abhd4, Abhd8, Acly, ACSM2A, Adam11, Adam33, Adamts16, Adamts2, Adamts4, Adcyap1, Adora3, Adss1, Agpat2, Ak8, Akap12, Aldh1a2, Alg14, Alms1, Mak, Amy2b, Ankfn1,
Ankrd2, Ankrd24, Ankrd34c, Anxa5, Apc2, Arhgap36, Arhgdig, Arhgef10l, Arhgef15, Arhgef40, Asb4, Asl, Atoh1, Atp1b3, Aurkc, Baiap3, Bbc3, Bcap31, Bcl2, Bend6, Bhmt2, Blvra, Brca1, Brca2, Btc,
Btg4, C14ORF180, C15ORF26, C3ORF67, Cacna2d2, Cacng4, Cadm4, Calb2, Camk2d, Carhsp1, Caskin2, Ccdc136, Ccdc83, Ccl17, Ccr2, Cdc42ep3, Cdh18, Cdh7, Cdk18, Cdk2ap1, Cdkn1a, Cdyl2, Cer1, Cfap263, Chchd10,
Chml, Chrm2, Chrna4, Cited1, Clcn5, Cntfr, Col15a1, Col16a1, Comtd1, Coro2a, Coro6, Crlf2, Cstf2, Ctnna3, Cux2, Daam1, Dct, Ddt, Dennd2c, Deptor, Cit, Dhrs13, Dlk1, Dlst, Dnajc1,
Dnlz, Dpp10, Dtna, Dusp10, E2f3, Eaf1, Ece2, Ecel1, Eci2, Edil3, Efna5, Ehd4, Eif2ak1, Elmo1, Elovl1, Enpp2, Entpd2, Entpd3, Epha8, Ephb1, Erg, Fabp12, Fads6, FAM127A, FAM127C,
Fam149a, Fam20c, Fbrs, Fbxo3, Fgf12, Fgf23, Fgfr2, Fhod3, Fign, Flywch2, Fnbp1, Fsd1, Gabrg1, Gabrq, Gal, Gap43, Gjd4, Glra1, Glra3, Gmnn, Golt1a, Golt1b, Gpr101, Gpr153, Gpr6,
Gpx3, Gpx5, Grb10, Grb7, Gria4, Grip2, Grk5, Grm8, Gstcd, Gtf2ird1, Ngb, Gsr, Hcn2, Hhatl, Hip1r, Hjurp, Hlx, Hmgb4, Hoxa3, Hoxb13, Hoxc6, Hpcal1, Hsf4, Hspa13, Ift27,
Igdcc4, Impa2, Insig1, Iqcf1, Iqsec3, Irx2, Isl1, Isoc1, Isyna1, Itga10, Itga2b, Itgb4, Itih3, Jkamp, Jund, Jup, Kazn, Kcna5, Kcnt1, Kctd9, KIAA0930, Kif5a, Kirrel1, Klhl25, Klk6,
Krt17, Krt26, Ldhd, Lgmn, Lgr5, Lhx5, Limk2, Lingo4, LOC100505478, Lpin1, Lrig1, Lrrc10, Lrrc49, Lrrc8a, Lta4h, Ltbp3, Ly96, Lyzl6, Mab21l1, Macroh2a2, Mageb1, Map3k9, Mapk6, Mastl, Mbd3l1,
Megf11, Meox2, Mest, Mid1, Minar1, Mob3b, Mrgprd, Mrgpre, Mrm3, Msln, mt-Nd3, Mvk, Myh14, Mylk, Myo10, Myom2, Ncam1, Ndn, Ndufs6, Nherf2, Nlrc4, Noc3l, Myc, Nova1, Nt5dc1,
Nudt4, Nxph4, Oat, Omg, Oprl1, Osbpl9, Otp, P2rx6, P2ry14, Pacc1, Pacs2, Pacsin3, Paip2b, Pbx3, Pcdh11x, Pde6d, Pdgfrl, Phactr4, Pigv, Pilra, Pip5kl1, Plcb4, Plcxd2, Pld1, Plk3,
Plk4, Plod1, Plp1, Pnma5, Podxl2, Pold1, Ppy, Mbp, Prmt1, Prr5l, Prune2, Psmb11, Ptchd1, Ptgds, Rasa4, Rassf2, Rassf8, Rc3h1, Rcan2, Rec8, Reep5, Resp18, Ret, Rgs17, Rhbdf1,
Rhog, Rims2, Rims3, Rit2, Rnd1, Rnd2, Rnf13, Rnf152, Rnf168, S100b, S1pr2, Samd4, Samhd1, Sdf2, Sdr39u1, Sec61g, Sema3f, Sema4g, Sema6a, Septin10, Serpina12, SERPINB1, Serpind1, Sesn3, Sez6l2,
Sgk2, Sgo2a, Spp1, Sgsm1, Sh2d3c, Slbp, Slc10a7, Slc12a3, Slc17a6, Slc20a1, Slc38a1, Slc38a2, Slc4a2, Slc6a11, Slc8a3, Snapc1, Sned1, Sod1, Sorcs1, Sox10, Spaca4, Sparc, Spata16, Spata20, Spint4,
Spock1, Sptlc2, Srxn1, Stxbp1, Sv2c, Syne2, Syt2, Syt4, Tacr3, Tap1, Tapbp, Tas2r146-ps1, Tbc1d4, Tcf21, Polk, Tex264, Tfcp2, Tfpi, Tgif2lx1, Thap4, Timp2, Tmem125, Tmem145, Tmem163, Tmem39a,
Tmem41b, Tmem45a, Tmem63a, Tmtc4, Tnrc6a, Tor1aip2, Tpcn2, Tppp3, Traf5, Trim66, Tsc22d4, Tshz2, Tspan17, Tspan4, Ttc39a, Ttf2, Tuba1b, Tyms, Ubr4, Unc45b, Utrn, Uts2, Vamp1, Vasp, Vat1l,
Vegfb, Vill, Vwa5b2, Whrn, Xiap, Yars2, Yif1a, Zcchc12, Zdhhc19, Zdhhc22, Zfhx3, ZNF208

Gene list: Field CA1, stratum lacunosum-moleculare
